TG(18:0/22:6(4Z,7Z,10Z,13Z,16Z,19Z)/22:4(7Z,10Z,13Z,16Z))
Homo sapiens, Harmonizome dataset HMDB Metabolites of Enzymes

Link: http://www.hmdb.ca/metabolites/HMDB45442
Set type: metabolite
Association: protein-metabolite associations by manual literature curation
Measurement: association by literature curation

Genes (34):
- MGLL (monoglyceride lipase)
- PNLIPRP1 (pancreatic lipase related protein 1)
- PNPLA3 (patatin like domain 3, 1-acylglycerol-3-phosphate O-acyltransferase)
- DGAT2 (diacylglycerol O-acyltransferase 2)
- MOGAT3 (monoacylglycerol O-acyltransferase 3)
- CD36 (CD36 molecule (CD36 blood group))
- LIPC (lipase C, hepatic type)
- APOA1 (apolipoprotein A1)
- PLB1 (phospholipase B1)
- CETP (cholesteryl ester transfer protein)
- APOA4 (apolipoprotein A4)
- CPT2 (carnitine palmitoyltransferase 2)
- LPL (lipoprotein lipase)
- DGAT1 (diacylglycerol O-acyltransferase 1)
- APOE (apolipoprotein E)
- PNPLA4 (patatin like domain 4, phospholipase and triacylglycerol lipase)
- LIPE (lipase E, hormone sensitive type)
- LIPG (lipase G, endothelial type)
- PNLIP (pancreatic lipase)
- P4HB (prolyl 4-hydroxylase subunit beta)
- CEL (carboxyl ester lipase)
- PNLIPRP2 (pancreatic lipase related protein 2 (gene/pseudogene))
- LIPF (lipase F, gastric type)
- MOGAT2 (monoacylglycerol O-acyltransferase 2)
- LIPA (lipase A, lysosomal acid type)
- MTTP (microsomal triglyceride transfer protein)
- APOB (apolipoprotein B)
- SLC27A1 (solute carrier family 27 member 1)
- CES1 (carboxylesterase 1)
- CPT1B (carnitine palmitoyltransferase 1B)
- MOGAT1 (monoacylglycerol O-acyltransferase 1)
- APOC3 (apolipoprotein C3)
- CPT1A (carnitine palmitoyltransferase 1A)
- APOA5 (apolipoprotein A5)
